DANUSERTIB
Homo sapiens, Probes & Drugs

Targets (69):
- ABL1 (ABL proto-oncogene 1, non-receptor tyrosine kinase): biochemical pActivity 8.6
- ACVR1 (activin A receptor type 1): biochemical pActivity 6.9
- ALK (ALK receptor tyrosine kinase): biochemical pActivity 7.6
- AURKA (aurora kinase A): biochemical pActivity 8.1; cellular pActivity 7.89
- AURKB (aurora kinase B): biochemical pActivity 7.8
- BLK (BLK proto-oncogene, Src family tyrosine kinase): biochemical pActivity 7.4
- BRSK1 (BR serine/threonine kinase 1): biochemical pActivity 6.4
- BTK (Bruton tyrosine kinase): biochemical pActivity 6.7
- CAMK2B (calcium/calmodulin dependent protein kinase II beta): biochemical pActivity 5.1
- CAMK2D (calcium/calmodulin dependent protein kinase II delta): biochemical pActivity 5.8
- CAMK2G (calcium/calmodulin dependent protein kinase II gamma): biochemical pActivity 5.7
- CDK1 (cyclin dependent kinase 1): biochemical pActivity 5.5
- CDK2 (cyclin dependent kinase 2): biochemical pActivity 6.3
- CDK5 (cyclin dependent kinase 5): biochemical pActivity 5.9
- CDK7 (cyclin dependent kinase 7): biochemical pActivity 8.0
- CLK2 (CDC like kinase 2): biochemical pActivity 5.9
- CLK4 (CDC like kinase 4): biochemical pActivity 5.8
- CSF1R (colony stimulating factor 1 receptor): biochemical pActivity 6.8
- DAPK3 (death associated protein kinase 3): biochemical pActivity 6.1
- DCLK1 (doublecortin like kinase 1): biochemical pActivity 7.4
- EGFR (epidermal growth factor receptor): biochemical pActivity 6.4
- EPHA2 (EPH receptor A2): biochemical pActivity 7.5
- FER (FER tyrosine kinase): biochemical pActivity 6.9
- FES (FES proto-oncogene, tyrosine kinase): biochemical pActivity 7.7
- FGFR1 (fibroblast growth factor receptor 1): biochemical pActivity 7.9
- FGFR3 (fibroblast growth factor receptor 3): biochemical pActivity 7.5
- FLT1 (fms related receptor tyrosine kinase 1): biochemical pActivity 7.4
- FLT4 (fms related receptor tyrosine kinase 4): biochemical pActivity 6.8
- FRK (fyn related Src family tyrosine kinase): biochemical pActivity 8.9
- FYN (FYN proto-oncogene, Src family tyrosine kinase): biochemical pActivity 7.3
- ITK (IL2 inducible T cell kinase): biochemical pActivity 6.7
- JAK2 (Janus kinase 2): biochemical pActivity 6.7
- JAK3 (Janus kinase 3): biochemical pActivity 6.3
- KDR (kinase insert domain receptor): biochemical pActivity 7.0
- LCK (LCK proto-oncogene, Src family tyrosine kinase): biochemical pActivity 7.2
- LIMK1 (LIM domain kinase 1): biochemical pActivity 7.0
- LRRK2 (leucine rich repeat kinase 2): biochemical pActivity 6.1
- LTK (leukocyte receptor tyrosine kinase): biochemical pActivity 7.5
- LYN (LYN proto-oncogene, Src family tyrosine kinase): biochemical pActivity 7.5
- MAP4K2 (mitogen-activated protein kinase kinase kinase kinase 2): biochemical pActivity 6.4
- MAP4K4 (mitogen-activated protein kinase kinase kinase kinase 4): biochemical pActivity 5.7
- MAP4K5 (mitogen-activated protein kinase kinase kinase kinase 5): biochemical pActivity 7.8
- MARK2 (microtubule affinity regulating kinase 2): biochemical pActivity 7.2
- MARK3 (microtubule affinity regulating kinase 3): biochemical pActivity 7.3
- MELK (maternal embryonic leucine zipper kinase): biochemical pActivity 6.1
- MST1R (macrophage stimulating 1 receptor): biochemical pActivity 7.2
- NTRK1 (neurotrophic receptor tyrosine kinase 1): biochemical pActivity 6.1
- NTRK2 (neurotrophic receptor tyrosine kinase 2): biochemical pActivity 6.4
- NTRK3 (neurotrophic receptor tyrosine kinase 3): biochemical pActivity 6.6
- PAK4 (p21 (RAC1) activated kinase 4): biochemical pActivity 5.5
- PHKG2 (phosphorylase kinase catalytic subunit gamma 2): biochemical pActivity 6.1
- PKN2 (protein kinase N2): biochemical pActivity 5.3
- PLK4 (polo like kinase 4): biochemical pActivity 8.2
- PRKAA1 (protein kinase AMP-activated catalytic subunit alpha 1): biochemical pActivity 7.8
- PRKCD (protein kinase C delta): biochemical pActivity 5.2
- PRKD2 (protein kinase D2): biochemical pActivity 5.9
- PRKD3 (protein kinase D3): biochemical pActivity 6.3
- PTK2 (protein tyrosine kinase 2): biochemical pActivity 7.6
- PTK6 (protein tyrosine kinase 6): biochemical pActivity 6.4
- RET (ret proto-oncogene): biochemical pActivity 8.8
- ROS1 (ROS proto-oncogene 1, receptor tyrosine kinase): biochemical pActivity 8.1
- SLK (STE20 like kinase): biochemical pActivity 7.4
- SRC (SRC proto-oncogene, non-receptor tyrosine kinase): biochemical pActivity 8.3
- SRMS (src-related kinase lacking C-terminal regulatory tyrosine and N-terminal myristylation sites): biochemical pActivity 7.3
- STK3 (serine/threonine kinase 3): biochemical pActivity 6.4
- SYK (spleen associated tyrosine kinase): biochemical pActivity 6.3
- TAOK1 (TAO kinase 1): biochemical pActivity 5.4
- TNK2 (tyrosine kinase non receptor 2): biochemical pActivity 7.0
- TSSK1B (testis specific serine kinase 1B): biochemical pActivity 6.3
